cell proliferation in bone marrow
Mus musculus, Gene Ontology annotations

The multiplication or reproduction of cells, resulting in the expansion of a cell population in the bone marrow.

Identifier: GO:0071838
Synonyms: bone marrow cell proliferation
Parent terms: is a cell population proliferation
Aspect: biological process
Evidence codes: IMP mutant phenotype

Genes annotated directly (2):
- Lipa (lipase A, lysosomal acid type): acts upstream of or within, IMP PMID:20348241
- Ace (angiotensin I converting enzyme): involved in, IMP PMID:20116413
